# larval neuromuscular junction

Organism: Drosophila melanogaster
Source: FlyBase phenotype annotations (phenotypic class, or the anatomical structure affected)

Genes whose perturbation gives this phenotype (1):
- gb (genderblind): gb<excision> PMID:17202478; gb<KG07905> PMID:17202478
